microRNA set: AP000357.4
Species: Homo sapiens
Database: miEAA, NPInter mature

microRNAs (3):
- hsa-miR-6835-3p
- hsa-miR-216a-3p
- hsa-miR-493-5p
